# Kidney failure chronic

Organism: Homo sapiens
Source: miEAA, MNDR precursor

microRNAs (18):
hsa-mir-511, hsa-mir-619, hsa-mir-1236, hsa-mir-1180, hsa-mir-611, hsa-mir-662, hsa-mir-935, hsa-mir-769, hsa-mir-635, hsa-mir-641, hsa-mir-600, hsa-mir-1247, hsa-mir-582, hsa-mir-1287, hsa-mir-545, hsa-mir-627, hsa-mir-589, hsa-mir-654
